Organism: Danio rerio
Source: Gene Ontology annotations
Aspect: biological process
Evidence codes: IBA biological aspect of ancestor; IDA direct assay; IEA electronic annotation; ISS sequence or structural similarity

Genes annotated directly (2):
- sars2: involved in, IEA
- sars1: involved in, IDA PMID:19423848; IEA; ISS; IBA

GO term: seryl-tRNA aminoacylation
The process of coupling serine to seryl-tRNA, catalyzed by seryl-tRNA synthetase. The seryl-tRNA synthetase is a class-II synthetase. The activated amino acid is transferred to the 3'-OH group of a serine-accetping tRNA.
Identifier: GO:0006434
Parent terms: is a tRNA aminoacylation for protein translation
